# meiosis II cytokinesis (GO:0007111)

Organism: Drosophila melanogaster
Source: FlyEnrichr library GO Biological Process 2018
Set type: genes annotated to a Gene Ontology biological process

Genes (12):
- bond (james bond)
- brun (brunelleschi)
- Det (Deterin)
- dia (diaphanous)
- Exo84 (Exocyst 84)
- fwd (four wheel drive)
- fws (four way stop)
- ghi (ghiberti)
- pbl (pebble)
- sau (sauron)
- Sec8 (Secretory 8)
- vib (vibrator)
